cell chemotaxis
Homo sapiens, miEAA, miRPathDB GO Biological process mature

microRNAs (12):
- hsa-miR-126-3p
- hsa-miR-145-5p
- hsa-miR-146a-5p
- hsa-miR-199a-3p
- hsa-miR-199a-5p
- hsa-miR-200a-3p
- hsa-miR-200b-3p
- hsa-miR-200c-3p
- hsa-miR-23a-3p
- hsa-miR-26b-5p
- hsa-miR-34a-5p
- hsa-miR-451a
